Organism: Danio rerio
Source: Alliance of Genome Resources curated wild-type expression
Aspect: zebrafish anatomy

Genes expressed here (6):
- lbx1a (ladybird homeobox 1a): (Pharyngula:Prim-25, RNA in situ) PMID:31023879
- six4a (SIX homeobox 4a): (Hatching:Long-pec, RNA in situ) PMID:31023879
- six4b (SIX homeobox 4b): (Hatching:Long-pec, RNA in situ) PMID:31023879
- six1a (SIX homeobox 1a): (Hatching:Long-pec, RNA in situ) PMID:31023879
- six1b (SIX homeobox 1b): (Hatching:Long-pec, RNA in situ) PMID:31023879
- met (MET proto-oncogene, receptor tyrosine kinase): (Pharyngula:Prim-25, RNA in situ) PMID:31023879

Structure: middle migratory muscle precursor stream
Muscle precursor stream that originates from the ventral regions of somites 2-4 and migrates toward the pectoral fin bud.  Migratory muscle precursors from this stream contribute to the pectoral fin musculature and make a small contribution to the posterior hypaxial muscle.
Identifier: ZFA:0005924
Parent terms: is a migratory muscle precursor stream
